slc38a1
Homo sapiens, Harmonizome dataset GeneRIF Biological Term Annotations

solute carrier family 38, member 1. Amino acid transporters play essential roles in the uptake of nutrients, production of energy, chemical metabolism, detoxification, and neurotransmitter cycling. SLC38A1 is an important transporter of glutamine, an intermediate in the detoxification of ammonia and the production of urea. Glutamine serves as a precursor for the synaptic transmitter, glutamate (Gu et al., 2001 [PubMed 11325958]).[supplied by OMIM, Mar 2008] (NCBI Entrez Gene Database, 81539)

Set type: biological term
Association: gene-biological term associations from literature-supported statements describing functions of genes
Measurement: association by literature curation

Genes (3):
- RAB2A (RAB2A, member RAS oncogene family)
- SLC38A1 (solute carrier family 38 member 1)
- SLC38A2 (solute carrier family 38 member 2)
